proteasome core complex
Xenopus laevis, Gene Ontology annotations

A multisubunit barrel shaped endoprotease complex, which is the core of the proteasome complex.

Identifier: GO:0005839
Synonyms: macropain
Parent terms: is a intracellular protein-containing complex; is a catalytic complex; part of proteasome complex
Child terms with annotated genes: proteasome core complex, alpha-subunit complex (13); proteasome core complex, beta-subunit complex (4)
Aspect: cellular component
Evidence codes: IEA electronic annotation; ISS sequence or structural similarity

Genes annotated directly: part of, IEA (26):
psma6.L psma1.L psmb5.L psmb6.S psmb5.S psma4.L psmb6.L psmb3.S psma3.L psmb3.L psma5.L psmb2.L psma5.S psmb8.L psmb7.L psma6.S psma3.S psma1.S psma4.S psmb2.S psmb7.S psmb11.L psmb4.S psmb7.2.L psmb9.S
psmb1.S

Genes annotated directly: part of, IEA; ISS (4):
- psma2.L (proteasome subunit alpha 2 L homeolog)
- psma7.L (proteasome subunit alpha 7 L homeolog)
- psma7.S (proteasome subunit alpha 7 S homeolog)
- psmb4.L (proteasome subunit beta 4 L homeolog)
